amygdaloid nucleus
Mus musculus, Alliance of Genome Resources curated wild-type expression

Identifier: EMAPA:36051
Parent terms: is a brain nucleus
Child terms with annotated genes: anterior cortical amygdaloid nucleus (5); basolateral amygdaloid nucleus (43); basomedial amygdaloid nucleus (19); central amygdaloid nucleus (28); cortical amygdaloid nucleus (25); intercalated amygdaloid nucleus (2); lateral amygdaloid nucleus (29); medial amygdaloid nucleus (45); posterior amygdaloid nucleus (1); posterolateral cortical amygdaloid nucleus (6); posteromedial cortical amygdaloid nucleus (8)
Aspect: anatomical structure

Genes expressed here (19):
- Camk1g (calcium/calmodulin-dependent protein kinase I gamma): (TS28, RNA in situ) PMID:17056143
- Dact1 (dishevelled-binding antagonist of beta-catenin 1): (TS28, knock-in reporter) PMID:24681206
- Epop (elongin BC and polycomb repressive complex 2 associated protein): (TS28, RNA in situ) PMID:23180766
- Fras1 (Fraser extracellular matrix complex subunit 1): (TS28, RNA in situ) PMID:32333816
- Gpr155 (G protein-coupled receptor 155): (TS28, RNA in situ) PMID:20537985
- Impact (impact, RWD domain protein): (TS28, RNA in situ) PMID:9256468
- Ina (internexin neuronal intermediate filament protein, alpha): (TS28, RNA in situ) PMID:7720210
- Inka2 (inka box actin regulator 2): (TS28, RNA in situ) PMID:26292052
- Jph3 (junctophilin 3): (TS28, RNA in situ) PMID:14559359
- Jph4 (junctophilin 4): (TS28, RNA in situ) PMID:14559359
- Kmt5b (lysine methyltransferase 5B): (TS27, RNA in situ) PMID:36897941; (TS28, RNA in situ) PMID:36897941
- Lepr (leptin receptor): (TS28, RNA in situ) PMID:10854577
- Lingo1 (leucine rich repeat and Ig domain containing 1): (TS27, immunohistochemistry) PMID:18186492; (TS28, immunohistochemistry) PMID:18186492
- Mirlet7d (microRNA let7d): (TS27, RNA in situ) PMID:31653921
- Nefh (neurofilament, heavy polypeptide): (TS28, RNA in situ) PMID:7720210
- Nefl (neurofilament, light polypeptide): (TS28, RNA in situ) PMID:7720210
- Nefm (neurofilament, medium polypeptide): (TS28, RNA in situ) PMID:7720210
- Ostf1 (osteoclast stimulating factor 1): (TS28, knock-in reporter) PMID:28936620
- Snca (synuclein, alpha): (TS27, immunohistochemistry) PMID:19885730

Further genes annotated to more specific terms (84):
- Adam11 (a disintegrin and metallopeptidase domain 11)
- Ahi1 (Abelson helper integration site 1)
- Auts2 (autism susceptibility candidate 2)
- Bcl11b (B cell leukemia/lymphoma 11B)
- Bsg (basigin)
- Bst1 (bone marrow stromal cell antigen 1)
- C1ql3 (C1q-like 3)
- Calb1 (calbindin 1)
- Calb2 (calbindin 2)
- Camk2a (calcium/calmodulin-dependent protein kinase II alpha)
- Cckar (cholecystokinin A receptor)
- Cdh12 (cadherin 12)
- Cdh22 (cadherin 22)
- Cntn6 (contactin 6)
- Col25a1 (collagen, type XXV, alpha 1)
- Crh (corticotropin releasing hormone)
- Cygb (cytoglobin)
- Cyp19a1 (cytochrome P450, family 19, subfamily a, polypeptide 1)
- Dmrt2 (doublesex and mab-3 related transcription factor 2)
- Dmrtb1 (DMRT-like family B with proline-rich C-terminal, 1)
- Elmo1 (engulfment and cell motility 1)
- Elmo2 (engulfment and cell motility 2)
- Elmo3 (engulfment and cell motility 3)
- Epha5 (Eph receptor A5)
- Erbb4 (erb-b2 receptor tyrosine kinase 4)
- Esr1 (estrogen receptor 1 (alpha))
- Esr2 (estrogen receptor 2 (beta))
- Etv1 (ets variant 1)
- Fam3c (FAM3 metabolism regulating signaling molecule C)
- Fezf2 (Fez family zinc finger 2)
- Flt3 (FMS-like tyrosine kinase 3)
- Fos (Fos proto-oncogene, AP-1 transcription factor subunit)
- Foxo6 (forkhead box O6)
- Gad1 (glutamate decarboxylase 1)
- Gad2 (glutamic acid decarboxylase 2)
- Gnao1 (guanine nucleotide binding protein, alpha O)
- Gpr26 (G protein-coupled receptor 26)
- Gprin1 (G protein-regulated inducer of neurite outgrowth 1)
- Grin2b (glutamate receptor, ionotropic, NMDA2B (epsilon 2))
- Gzmk (granzyme K)
- Herc2 (HECT and RLD domain containing E3 ubiquitin protein ligase 2)
- Hivep2 (human immunodeficiency virus type I enhancer binding protein 2)
- Lmo3 (LIM domain only 3)
- Lrrk2 (leucine-rich repeat kinase 2)
- Lsamp (limbic system-associated membrane protein)
- Lztr1 (leucine-zipper-like transcriptional regulator, 1)
- Med1 (mediator complex subunit 1)
- Nexmif (neurite extension and migration factor)
- Nos1 (nitric oxide synthase 1, neuronal)
- Npy (neuropeptide Y)
- Npy1r (neuropeptide Y receptor Y1)
- Npy2r (neuropeptide Y receptor Y2)
- Nr3c2 (nuclear receptor subfamily 3, group C, member 2)
- Nwd1 (NACHT and WD repeat domain containing 1)
- Pcdh17 (protocadherin 17)
- Peg3 (paternally expressed 3)
- Pgr15l (G protein-coupled receptor 15-like)
- Pls3 (plastin 3 (T-isoform))
- Plxna1 (plexin A1)
- Plxna2 (plexin A2)
- Plxna3 (plexin A3)
- Prkcd (protein kinase C, delta)
- Ptpru (protein tyrosine phosphatase receptor type U)
- Racgap1 (Rac GTPase-activating protein 1)
- Rack1 (receptor for activated C kinase 1)
- Rcan2 (regulator of calcineurin 2)
- Rora (RAR-related orphan receptor alpha)
- Rorb (RAR-related orphan receptor beta)
- Rtl1 (retrotransposon Gaglike 1)
- Rxfp3 (relaxin family peptide receptor 3)
- Scgn (secretagogin, EF-hand calcium binding protein)
- Slc17a5 (solute carrier family 17 (anion/sugar transporter), member 5)
- Slc17a6 (solute carrier family 17 (sodium-dependent inorganic phosphate cotransporter), member 6)
- Slc17a7 (solute carrier family 17 (sodium-dependent inorganic phosphate cotransporter), member 7)
- Slc29a4 (solute carrier family 29 (nucleoside transporters), member 4)
- Slc30a3 (solute carrier family 30 (zinc transporter), member 3)
- Slc6a1 (solute carrier family 6 (neurotransmitter transporter, GABA), member 1)
- Sox5 (SRY (sex determining region Y)-box 5)
- Sst (somatostatin)
- Tafa1 (TAFA chemokine like family member 1)
- Tbr1 (T-box brain transcription factor 1)
- Tlr7 (toll-like receptor 7)
- Tspyl2 (TSPY-like 2)
- Wfs1 (wolframin ER transmembrane glycoprotein)
